female meiosis chromosome segregation
Rattus norvegicus, Gene Ontology annotations

The cell cycle process in which genetic material, in the form of chromosomes, is organized and then physically separated and apportioned to two or more sets during the meiotic cell cycle in a female.

Identifier: GO:0016321
Parent terms: is a meiotic chromosome segregation; part of female meiotic nuclear division
Child terms with annotated genes: female meiosis chromosome separation (2)
Aspect: biological process
Evidence codes: ISO sequence orthology

Genes annotated directly (1):
- Sycp3 (synaptonemal complex protein 3): involved in, ISO

Genes annotated directly: acts upstream of or within, ISO (4):
Meikin, Mlh1, Plk1, Ttk

Further genes annotated to more specific terms (2):
Ncaph, Ncaph2
